Organism: Homo sapiens
Source: Harmonizome dataset GeneSigDB Published Gene Signatures
Set type: PubMedID
Association: gene-PubMedID associations by PubMedID of publication reporting gene signature
Measurement: association by data aggregation

Genes (27):
AGXT ANXA13 ATOSB BCR BRMS1 CCDC9 CEACAM6 DMAC2L DVL1 FCGBP GART HBEGF HMGCS2 IFRD1 IQGAP2 LGALS2 LTB MAOA MUC5AC PDE4C POLD1 S100A2 S100A4 SERPINF1 STEAP1
TFF3 TM4SF4

Gene list: 15265009-TableS2
Study: PMID:15265009
Link: http://genesigdb.org/genesigdb/signaturedetail.jsp?signatureId=15265009-TableS2
